GO term: nucleolar large rRNA transcription by RNA polymerase I
Species: Mus musculus
Database: Gene Ontology annotations
Description: The synthesis of the large ribosomal RNA (rRNA) transcript which encodes several rRNAs, e.g. in mammals 28S, 18S and 5.8S, from a nuclear DNA template transcribed by RNA polymerase I.
Identifier: GO:0042790
Synonyms: transcription of nuclear large rRNA transcript from RNA polymerase I promoter; transcription of nuclear rRNA large Pol I transcript; transcription of nucleolar large rRNA by RNA polymerase I
Parent terms: is a transcription by RNA polymerase I; is a rRNA transcription
Aspect: biological process
Evidence codes: IBA biological aspect of ancestor; IEA electronic annotation; IMP mutant phenotype; ISO sequence orthology; ISS sequence or structural similarity

Genes annotated directly (4):
- Taf1b (TATA-box binding protein associated factor, RNA polymerase I, B): involved in, IBA
- Polr1a (polymerase (RNA) I polypeptide A): involved in, IBA
- Polr1e (polymerase (RNA) I polypeptide E): involved in, ISS; IEA; ISO
- Tcof1 (treacle ribosome biogenesis factor 1): acts upstream of or within, IMP PMID:15249688 | involved in, IBA
